microRNA set: muscle organ morphogenesis (GO:0048644)
Species: Mus musculus
Database: miEAA, GO Annotations indirect mature

microRNAs (9):
mmu-miR-182-5p mmu-miR-223-3p mmu-miR-30e-5p mmu-miR-377-3p mmu-miR-381-3p mmu-miR-484 mmu-miR-501-5p mmu-miR-539-3p mmu-miR-669f-3p
